Organism: Homo sapiens
Source: miEAA, NPInter precursor

microRNAs (1):
- hsa-mir-216b

microRNA set: AC013733.3
